RNASET2
Homo sapiens, Harmonizome dataset Pathway Commons Protein-Protein Interactions

ribonuclease T2. This ribonuclease gene is a novel member of the Rh/T2/S-glycoprotein class of extracellular ribonucleases. It is a single copy gene that maps to 6q27, a region associated with human malignancies and chromosomal rearrangement. [provided by RefSeq, Jul 2008] (NCBI Entrez Gene Database, 8635)

Link: http://www.ncbi.nlm.nih.gov/gene/8635
Set type: interacting protein
Association: protein-protein associations from low-throughput or high-throughput protein-protein interaction data
Measurement: association by data aggregation

Genes (10):
- FBXO6 (F-box protein 6)
- MAX (MYC associated transcriptional regulator X)
- MRPL12 (mitochondrial ribosomal protein L12)
- MYC (MYC proto-oncogene, bHLH transcription factor)
- NDUFV1 (NADH:ubiquinone oxidoreductase core subunit V1)
- NHERF1 (NHERF family PDZ scaffold protein 1)
- NIT2 (nitrilase family member 2)
- PRDX3 (peroxiredoxin 3)
- SUCLG2 (succinate-CoA ligase GDP-forming subunit beta)
- UBC (ubiquitin C)
